resistance to salt stress
Schizosaccharomyces pombe, PomBase single-locus phenotype annotations

A cell phenotype observed in the vegetative growth phase of the life cycle in which cells show decreased sensitivity to a salt stress.

Identifier: FYPO:0000852
Synonyms: increased growth during cellular response to salt stress; increased vegetative cell population growth during cellular response to salt stress; resistant to salt stress; resistant to salt stress during vegetative growth
Parent terms: is a resistance to osmotic stress

Genes whose perturbation gives this phenotype (14):
- avt5 (vacuolar amino acid transmembrane transporter Avt5): avt5delta (deletion, cell growth assay) PMID:20699567
- epe1 (Jmjc domain-containing protein Epe1): epe1delta (deletion, cell growth assay) PMID:28600551
- mak1 (phosphorelay sensor kinase Mak1): mak1delta (deletion, cell growth assay) PMID:27613427
- mak3 (phosphorelay sensor kinase Mak3): mak3delta (deletion, cell growth assay) PMID:27613427
- nhe1 (plasma membrane/prospore membrane sodium ion/proton antiporter Nhe1/Sod2): sod2-16 (unknown, Not assayed or wild type, cell growth assay) PMID:1314171; nhe1+ (wild_type, Overexpression, cell growth assay) PMID:1314171; sod2-1 (unknown, Not assayed or wild type, cell growth assay) PMID:1314171
- ntp1 (alpha,alpha-trehalase Ntp1): ntp1delta (deletion, cell growth assay) PMID:9495778
- pka1 (cAMP-dependent protein kinase catalytic subunit Pka1): pka1-T356D (amino_acid_mutation, Not assayed or wild type, cell growth assay) PMID:21879336
- pmk1 (MAP kinase Pmk1): pmk1delta (deletion, cell growth assay) PMID:8943330
- pzh1 (serine/threonine protein phosphatase Pzh1): pzh1delta (deletion, cell growth assay) PMID:10091581
- ssp1 (calcium/calmodulin-dependent (CaMKK) protein kinase Ssp1): ssp1delta (deletion, cell growth assay) PMID:28600551
- ssp2 (AMP-activated serine/threonine-protein kinase catalytic subunit Ssp2): ssp2delta (deletion, cell growth assay) PMID:28600551
- tor1 (TORC2 serine/threonine protein kinase Tor1): tor1-T1972A (amino_acid_mutation, Not assayed or wild type, cell growth assay) PMID:24247430; tor1-I1816T (amino_acid_mutation, Not assayed or wild type, cell growth assay) PMID:24247430
- tps1 (alpha,alpha-trehalose-phosphate synthase (UDP-forming)): tps1+ (wild_type, Overexpression, cell growth assay) PMID:10223994
- wis1 (mitogen-activated protein kinase kinase Wis1): wis1-DD (amino_acid_mutation, Not assayed or wild type, cell growth assay) PMID:15870269
